Organism: Pseudomonas aeruginosa PAO1
Source: Gene Ontology annotations
Aspect: biological process
Evidence codes: IBA biological aspect of ancestor

Genes annotated directly (1):
- gmk (guanylate kinase): involved in, IBA

GO term: GDP biosynthetic process
The chemical reactions and pathways resulting in the formation of GDP, guanosine 5'-diphosphate.
Identifier: GO:0046711
Synonyms: GDP anabolism; GDP biosynthesis; GDP formation; GDP synthesis
Parent terms: is a purine ribonucleotide biosynthetic process; is a purine ribonucleoside diphosphate biosynthetic process; is a GDP metabolic process
